Organism: Homo sapiens
Source: Alliance of Genome Resources disease annotations
Evidence codes: IAGP association of genotype and phenotype

Associated genes (1):
- COL2A1 (collagen type II alpha 1 chain): implicated, IAGP

Disease: Kniest dysplasia
An osteochondrodysplasia that has material basis in a mutation in the COL2A1 gene which results in dwarfism with a short trunk and limbs as well as vision and hearing problems. The disease has symptom large joints, has symptom wide set eyes, has symptom round flat face.
Identifier: DOID:0080045
Synonyms: Kniest Chondrodystrophy; Kniest Syndrome; Swiss Cheese Cartilage Dysplasia
Parent terms: is a autosomal dominant disease; is a osteochondrodysplasia; is a cleft palate; is a collagen disease; is a Hyaline Membrane Disease; is a Dwarfism
